Organism: Mus musculus
Source: MSigDB 2026.2.Mm, Mammalian Phenotype Ontology

Members (35):
Pacc1, Mir326, F12, Dapk1, Unc13d, Ptgs2, Nbeal2, Nos1, C3, Apoe, Nox4, Egr1, Tlr2, Pla2g4a, Cd40lg, Stim2, Ppif, Il18, Cd40, Enoph1, Gpx3, Plat, Itgam, Pld1, Hsph1,
Tlr4, Olfm1, Folh1, Nos2, Adora2a, Cx3cl1, Ucp2, F11, Herpud1, Serpinf2

Set: MP_DECREASED_CEREBRAL_INFARCT_SIZE
decreased size of necrotic area of the cerebrum resulting from a sudden insufficiency of arterial or venous blood supply
Exact source: MP:0006058
